# achromatopsia 6

Organism: Homo sapiens
Source: Alliance of Genome Resources disease annotations
Evidence codes: IAGP association of genotype and phenotype

A cone dystrophy that is characterized by reduced visual acuity, photoaversion, night blindness, and abnormal color vision and that has material basis in mutation in the gene encoding the gamma subunit of cone cGMP-phosphodiesterase (PDE6H) on chromosome 12p13.

Associated genes (1):
- PDE6H (phosphodiesterase 6H): implicated, IAGP

Identifier: DOID:0081025
Synonyms: ACHM6; cone dystrophy with night blindness and supernormal rod responses, PDE6H-related; RCD3A; retinal cone dystrophy 3A
Parent terms: is a cone dystrophy; is a achromatopsia
